TG(20:3n6/22:6(4Z,7Z,10Z,13Z,16Z,19Z)/18:3(9Z,12Z,15Z))
Homo sapiens, Harmonizome dataset HMDB Metabolites of Enzymes

Link: http://www.hmdb.ca/metabolites/HMDB53994
Set type: metabolite
Association: protein-metabolite associations by manual literature curation
Measurement: association by literature curation

Genes (34):
APOA1, APOA4, APOA5, APOB, APOC3, APOE, CD36, CEL, CES1, CETP, CPT1A, CPT1B, CPT2, DGAT1, DGAT2, LIPA, LIPC, LIPE, LIPF, LIPG, LPL, MGLL, MOGAT1, MOGAT2, MOGAT3,
MTTP, P4HB, PLB1, PNLIP, PNLIPRP1, PNLIPRP2, PNPLA3, PNPLA4, SLC27A1
